FetalThyroid
Homo sapiens, Harmonizome dataset BioGPS Human Cell Type and Tissue Gene Expression Profiles

Set type: cell type or tissue
Association: gene-cell type or tissue associations by differential expression of gene across cell types and tissues
Measurement: gene expression by microarray

High expression (513):
MRNIP, PDE8B, CNKSR1, SNX1, SPOUT1, BMP8A, SLC12A8, CORO6, PDGFRL, UCP1, NKX2-1, NUCKS1, PPP1R14C, KLHL35, TCTN3, PTPRM, SHLD2, CALR, PEX10, WBP1L, ZNF34, TULP3, WDR6, ZNF148, LMAN2L,
PM20D2, STUB1, VGLL4, SQSTM1, RPS4X, CTSB, RING1, UNKL, PCGF2, GOLGA8H, RBM47, TOR4A, ZNF580, TSHR, SDC2, ID4, PLVAP, ACTC1, AP1M2, LIPG, CPQ, FNDC1, DIO2, SLC26A7, PAX8,
TG, PTH, RAB36, INPP5J, KCNJ16, FZD1, TPO, FAM174B, FGFRL1, FOXE1, PTPN9, ZFHX3, IYD, MMP15, ATG14, RIC8B, MYH6, TTC23, RAP1GAP, ABHD12, RHBG, PRDX1, NID2, KLHL40, OLFML2B,
CBY1, IFT140, TNPO1, GGT5, RPL37A, IRS1, TSPAN31, PPP6R3, CHML, BDH2, SNX4, TXNL1, RPL27A, CSGALNACT1, PEF1, YY1, GON4L, STIMATE, TRIB1, PLPP3, BCL2, H2AC14, MAN2C1, PCSK2, AKAP10,
RABGAP1, TRIOBP, LRP8, HSD17B4, GSK3B, KRT7, ELN, CCL21, MYLIP, CST6, SSUH2, XIRP1, GCKR, MYL1, NEB, MYL3, SFTPB, HOOK2, TFF3, EMCN, ANKRD2, EBLN2, VSIG10, ARHGEF5, RLN1,
C1QTNF1, ABI3BP, MFAP3, ADCY9, PLA2G15, ZNF282, FLNC, YJU2B, TTN, ING4, CD24, TCP10L, RGL3, EFNA5, NMRK2, SHPK, C1orf53, KLHL27, S100A13, POLR1F, LARP1, GAL3ST3, VSTM4, H2BC5, TCF7L1,
GADD45B, SPECC1L, RSPRY1, PPARG, UGGT2, VPS35L, IL21, KANSL1L, UST, DHX40, AFG3L2, SNED1, RREB1, ITGA3, TCTA, PDGFRB, NOP14-AS1, GREB1L, GPX5, C1orf56, KIFC3, MST1, AHDC1, PDE1A, MYH2,
ZBED2, ECI1, TNNI2, OR1G1, KLHL41, CSRP3, CRABP1, WFDC2, FCGBP, MYOT, DUOX1, MYL11, DIO1, MYOZ1, TNNC2, TNNT3, BBS9, GTF2IRD1, EPS8L1, AHSG, LRP2, SORD, NPY5R, SLN, PLOD2,
NR2C2AP, NFIC, CELSR1, SULT1C2, ECRG4, SRRM2, SPG7, IVD, KIAA0485, CNNM2, MIR600HG, CCDC93, PAX7, MXRA8, IGFBP5, SNTB2, NENF, P3H4, MAGED2, DDX56, WFS1, GOLGA8A, UBTD1, BSPRY, TRIP4,
GLB1L2, GOLGA8B, NAPEPLD, RPS11, ASAH1, RPL38, AKAP1, ZNF615, H1-0, KLHL14, MRPL40, NDUFB2, COL3A1, RAB5C, CTDSP1, ZNF839, RNF25, INTS10, KLHDC2, SORBS2, SULT1A2, SCAMP4, KIR3DL1, TMPRSS11E, CTSZ,
BCAM, SLC2A10, H2AC8, DNAJA4, HBP1, SOX12, GPRC5C, H2BC7, PACSIN3, CAV3, HSPB7, CLIC3, MYO5C, MYL4, SMPX, ALB, VEGFC, CCDC80, FABP4, IGF1, FBN1, SLC38A10, THG1L, ARHGEF17, COL1A2,
SYNPO2L, LSG1, ACACB, APOB, LOC79999, ESAM, MT1F, ACTA1, GPAA1, CSRP2, CKMT2, HGD, STAU1, NMB, RAF1, NOD1, GORASP1, EEF1D, CAPN1, MB, GALNT18, EEF1A1, PDE6B, XPA, GSTP1,
SPIDR, KCNQ1, TRIM65, HSD17B6, DOCK6, C1orf35, RPLP2, EFNA1, ZFP30, COL4A2, HSD17B8, AGRN, CFAP69, PBRM1, BMP3, ESYT2, CTBP2, H19, PIGT, NPVF, TCAP, B4GALT1, OS9, HSBP1, SELENON,
HSPG2, PRSS16, TMEM204, CD34, PIK3CB, C2CD3, SPDEF, KMT2E, CD248, DOK3, COL4A1, FBXO34, PGAP3, CACNA1S, TXNDC15, COPZ1, CLDN3, CERT1, GLG1, TIMMDC1, SLC26A4, BBS1, LMF2, CKM, MYO15B,
KREMEN2, CDCP1, MYL2, IL11RA, GPRC5A, PIBF1, APOA2, MANF, CYP2A7P1, ZNF512B, WNT8B, TIMM50, RPL23, ELAVL2, CNTN6, ATP6V0E1, RIF1, MT1H, RPL41, ARHGEF16, VPS28, EGFL7, SNTA1, CRELD1, PDIA4,
ARMCX2, CREB3L2, H2BC14, MAP3K6, KCNAB1, RCN3, SDR39U1, SEC31A, KAT6B, CD160, EPB41L4B, EDF1, SESN1, LAMB2, AFF1, ERBB2, CDS1, CDK10, NAT8, ST3GAL5, ZNF181, MPPED2, PSMB4, LAMC1, MLN,
PPARD, SNX5, TPM3, WDR19, ALDH3A2, NOTCH3, IL1A, NPLOC4, ATF6, RPH3AL, ZC2HC1A, TLL1, DUOX2, RASSF4, SELENBP1, BAHD1, RAB1B, FGA, MEOX1, SGSH, FAM124B, COL1A1, GPX7, HEG1, CDC50B,
BPTF, TRAPPC12, XYLT2, DALRD3, LONP2, NR2C1, ABTB2, CTNNBIP1, GLT8D2, PRKX, TNNT1, CLDN4, PRR15L, LRP5, ORM1, AHSP, ZPBP, FAM3A, TEX13A, KCNJ8, NQO1, ABHD11, TNNI1, RGL2, EPCAM,
GPX3, MON2, APOH, PRKCQ, GMEB2, CTNND1, NOX4, NECTIN3, CUL7, PPP1R26, SCRN2, ACTN2, INTS11, TTF1, CHRNA9, H3C6, ITIH4, CTAGE9, CHD2, ZBED3, CTTN, LOC100127886, H1-2, RGS5, FNDC3B,
MT1G, FARP1, NFE2L2, DDR1, CAMK4, ATOH8, SLIT3, CUL9, PHPT1, CRYBB2P1, CCDC24, BRK1, APCS, ATG16L1, SETD5, ITSN2, LINC00474, EFEMP2, POLR3H, SRPX, SH2B1, WWOX, DNMT3B, FUCA1, CYB561D2,
CLK2, TPMT, TOM1L1, RPS4Y1, SULT1A1, ADM2, ATP1A1, COL6A3, HBZ, CCDC121, COL5A2, IGSF9B, LTBP4

Low expression (81):
GRK2, KLHL21, NTHL1, TOMM22, CLCN2, RANBP9, ARHGEF9, RBBP4, MAD2L1BP, PKP1, VDAC2, KCTD5, MAP6D1, LOC254896, KPTN, INSIG1, SDHB, MKS1, TYROBP, TMEM50A, RGS2, MOB4, PELI1, KLRG1, SLC17A3,
SLC25A22, PPP3R1, PSORS1C2, CDS2, ADIPOR1, ZMAT3, KIR2DL4, FADD, RNF103, ELP4, ZFR2, CLEC7A, AVEN, LCMT2, UBE2G1, RCOR3, WASF1, POLR3K, KPNA1, DOK2, HLA-DPB1, CAMSAP1, FEV, LGALS14, GML,
TEX15, SNRNP27, TRMT61B, CORO1C, PLPPR1, GALE, KLF3, RANGAP1, MVB12B, PSMD10, SPINK2, SRSF8, BTNL2, CSTF3, TUBA4A, ADA, DGKZ, KRT84, CLXN, OGFOD1, CPA3, CCRL2, AKIP1, HLA-DRA, SP140L,
GSR, PIP5K1B, TTYH1, JUNB, ZNF778, RABGEF1
